Organism: Sus scrofa
Source: Gene Ontology annotations
Aspect: biological process
Evidence codes: IBA biological aspect of ancestor; IEA electronic annotation; ISS sequence or structural similarity

Genes annotated directly (4):
- AQP1 (aquaporin 1): involved in, IEA; ISS
- AQP3 (aquaporin 3): involved in, ISS; IBA
- AQP2 (aquaporin 2): involved in, IEA
- AQP11 (aquaporin 11): involved in, IEA

GO term: glycerol transmembrane transport
The directed movement of glycerol across a membrane. Glycerol is 1,2,3-propanetriol, a sweet, hygroscopic, viscous liquid, widely distributed in nature as a constituent of many lipids.
Identifier: GO:0015793
Parent terms: is a polyol transmembrane transport; is a carbohydrate transmembrane transport
